Gene list: enzyme linked receptor protein signaling pathway (GO:0007167)
Species: Caenorhabditis elegans
Database: WormEnrichr library GO Biological Process AutoRIF Predicted zscore
Set type: genes predicted for the term from their co-expression with genes already linked to it

Genes (200):
abts-3, acy-1, acy-2, aex-3, amt-3, apt-9, arcp-1, arrd-6, bug-1, C03H5.6, C29H12.6, cab-1, cah-2, cah-6, cal-4, camt-1, ccb-1, cdka-1, cest-19, cfi-1, cha-1, che-12, che-3, che-7, ckk-1,
ckr-2, cla-1, clh-2, clip-1, cmk-1, cpna-5, daf-37, daf-5, dgk-1, dgk-3, dgk-5, DH11.5, dmsr-1, dmsr-8, dop-2, dop-5, dyn-1, eat-4, egl-19, egl-2, egl-8, exp-2, F10E7.9, F20D6.8, F21D12.3,
F28E10.1, F32B5.7, F33G12.6, F54E4.3, F54G2.1, fmil-1, frm-3, frm-8, gar-1, gar-2, gbb-1, gbb-2, gfrl-1, glc-3, glr-1, glr-5, gpa-7, gpcp-1, gpr-158, grk-1, H01G02.3, H10E21.5, hif-1, ida-1, ilcr-1,
inx-1, jip-1, jnk-1, jph-1, K05F1.6, K09F5.6, kcnl-1, kcnl-3, kin-1, kvs-2, kvs-3, lgc-39, lgc-56, lge-1, lin-14, lin-59, M02E1.1, M03C11.1, madd-4, mapk-15, marc-5, max-1, mec-1, mfsd-6, mgl-3,
miz-1, mpz-1, nca-2, ncx-4, nep-11, nep-21, nep-26, nhr-1, nhr-88, nlr-1, npr-2, npr-3, nrsn-1, nrx-1, nssp-70, olrn-1, pde-1, pde-3, pde-4, pdfr-1, pghm-1, pitp-1, plc-1, pll-1, prhg-1,
ptl-1, ptp-1, ptp-3, qui-1, R13H7.2, rab-3, rbf-1, rga-6, rgs-6, rhgf-1, rimb-1, rpm-1, rpy-1, sad-1, scd-2, seb-3, ser-3, shl-1, sipa-1, slo-1, sma-9, snt-4, sol-1, srsy-2, sul-2,
sulp-1, syd-1, T12A7.2, T13H5.1, T28D6.4, T28D6.5, tag-180, tbc-16, tbc-8, tmc-1, tmem-132, tom-1, tpa-1, trk-1, trp-2, twk-17, twk-2, tyra-3, ubc-17, unc-1, unc-10, unc-103, unc-104, unc-13, unc-14,
unc-16, unc-18, unc-2, unc-31, unc-36, unc-41, unc-44, unc-58, unc-7, unc-70, unc-73, unc-77, unc-79, unc-80, unc-9, VM106R.1, W05H12.1, wdfy-3, Y53F4B.12, Y54G2A.26, Y64G10A.7, Y73F8A.5, ZC581.9, zfh-2, ZK265.7
